Phenotype: Ablepharon
Species: Homo sapiens
Database: Human Phenotype Ontology gene annotations
Description: Absent eyelids.
Identifier: HP:0011224
Synonyms: Ablepharon of eyelid; Absent eyelids; Agenesis of eyelids; Missing eyelids
Parent terms: is a Aplasia/Hypoplasia of the eyelid

Genes with this phenotype in their diseases (5):
- RIPK4 (receptor interacting serine/threonine kinase 4): Bartsocas-Papas syndrome 1 (OMIM:263650, 1/1)
- PSAT1 (phosphoserine aminotransferase 1): Neu-Laxova syndrome 2 (OMIM:616038, 9/12)
- TWIST2 (twist family bHLH transcription factor 2): Barber-Say syndrome (ORPHA:1231, occasional); ablepharon macrostomia syndrome (OMIM:200110, 6/10); Ablepharon macrostomia syndrome (ORPHA:920, very frequent)
- PHGDH (phosphoglycerate dehydrogenase): Neu-Laxova syndrome 1 (OMIM:256520, 1/3)
- POLR1A (RNA polymerase I subunit A): acrofacial dysostosis Cincinnati type (OMIM:616462, 1/3)
